Set: MAPK12
Organism: Homo sapiens
Source: Harmonizome dataset KEA Substrates of Kinases
Set type: kinase
Association: substrate-kinase associations from low-throughput or high-throughput phosphoproteomics data
Measurement: association by data aggregation
mitogen-activated protein kinase 12. Activation of members of the mitogen-activated protein kinase family is a major mechanism for transduction of extracellular signals. Stress-activated protein kinases are one subclass of MAP kinases. The protein encoded by this gene functions as a signal transducer during differentiation of myoblasts to myotubes. [provided by RefSeq, Jul 2008] (NCBI Entrez Gene Database, 6300)
Link: http://www.ncbi.nlm.nih.gov/gene/6300

Genes (18):
CCND3 EEF2K ETS1 GJA1 HTRA2 MAP2K3 MAP2K4 MAP2K6 MAPK12 MAPT MEF2A MEF2C MEF2D NOL4L RXRA SGK1 SH3BP5 SNTA1
